Organism: Rattus norvegicus
Source: miRDB v6.0
Method: targets predicted by MirTarget, scored from 50 to 100; a score above 80 is most likely real

Predicted targets, score 80 to 90 (17):
Ywhaz, Rims1, Gphn, Ppp2r2a, Wbp1l, Golph3, Sec24a, Atpaf1, Chsy1, Kcnab1, Ust, Naaa, Lpar4, Spag9, Ndufaf4, Taf1, Tor1aip2

Predicted targets, score 90 to 100 (3):
- Elavl4 (ELAV like RNA binding protein 4)
- Ebf1 (EBF transcription factor 1)
- Fzd8 (frizzled class receptor 8)

microRNA: rno-miR-375-3p
